Organism: Homo sapiens
Source: Enrichr library Reactome 2022
Set type: genes taking part in a curated pathway
Resource: https://reactome.org/download-data

Genes (42):
- FDPS (farnesyl diphosphate synthase)
- HELZ2 (helicase with zinc finger 2)
- PMVK (phosphomevalonate kinase)
- SCD (stearoyl-CoA desaturase)
- DAND5 (DAN domain BMP antagonist family member 5)
- PKMYT1 (protein kinase, membrane associated tyrosine/threonine 1)
- TM7SF2 (transmembrane 7 superfamily member 2)
- MBD4 (methyl-CpG binding domain 4, DNA glycosylase)
- SMARCD3 (SWI/SNF related BAF chromatin remodeling complex subunit D3)
- CREBBP (CREB binding lysine acetyltransferase)
- HMGCR (3-hydroxy-3-methylglutaryl-CoA reductase)
- FASN (fatty acid synthase)
- CYP51A1 (cytochrome P450 family 51 subfamily A member 1)
- ELOVL6 (ELOVL fatty acid elongase 6)
- MVK (mevalonate kinase)
- HMGCS1 (3-hydroxy-3-methylglutaryl-CoA synthase 1)
- LIN9 (lin-9 DREAM MuvB core complex component)
- SREBF2 (sterol regulatory element binding transcription factor 2)
- SQLE (squalene epoxidase)
- GGPS1 (geranylgeranyl diphosphate synthase 1)
- NFYA (nuclear transcription factor Y subunit alpha)
- DHCR7 (7-dehydrocholesterol reductase)
- TBL1X (transducin beta like 1 X-linked)
- RXRA (retinoid X receptor alpha)
- PPARA (peroxisome proliferator activated receptor alpha)
- GPAM (glycerol-3-phosphate acyltransferase, mitochondrial)
- LMBR1 (limb development membrane protein 1)
- CARM1 (coactivator associated arginine methyltransferase 1)
- IDI1 (isopentenyl-diphosphate delta isomerase 1)
- NCOA1 (nuclear receptor coactivator 1)
- TBL1XR1 (TBL1X/Y related 1)
- NFYC (nuclear transcription factor Y subunit gamma)
- NFYB (nuclear transcription factor Y subunit beta)
- ACACB (acetyl-CoA carboxylase beta)
- ACACA (acetyl-CoA carboxylase alpha)
- CHD9 (chromodomain helicase DNA binding protein 9)
- NCOA2 (nuclear receptor coactivator 2)
- FDFT1 (farnesyl-diphosphate farnesyltransferase 1)
- SC5D (sterol-C5-desaturase)
- MVD (mevalonate diphosphate decarboxylase)
- SREBF1 (sterol regulatory element binding transcription factor 1)
- NCOA6 (nuclear receptor coactivator 6)

Gene list: Activation Of Gene Expression By SREBF (SREBP) R-HSA-2426168
